leukotriene B4 12-hydroxy dehydrogenase activity
Bos taurus, Gene Ontology annotations

Catalysis of the reaction: leukotriene B4 + NADP+ = 12-oxo-leukotriene B4 + NADPH + H+.

Identifier: GO:0097257
Synonyms: leukotriene B4 12-hydroxydehydrogenase activity
Parent terms: is a oxidoreductase activity, acting on CH-OH group of donors
Aspect: molecular function
Evidence codes: IEA electronic annotation; ISS sequence or structural similarity

Genes annotated directly (1):
- PTGR1 (prostaglandin reductase 1): enables, ISS; IEA
